Disease: autosomal dominant nonsyndromic deafness 83
Species: Rattus norvegicus
Database: Rat Genome Database disease ontology annotations
Description: An autosomal dominant nonsyndromic deafness that has material basis in heterozygous mutation in the MAP1B gene on chromosome 5q13.
Identifier: DOID:0070609
Synonyms: DEAFNESS, AUTOSOMAL DOMINANT 83; DFNA83; HEARING LOSS, AUTOSOMAL DOMINANT 83
Parent terms: is a autosomal dominant nonsyndromic deafness
Evidence codes: ISO sequence orthology; ISS sequence or structural similarity

Genes annotated directly (1):
- Map1b (microtubule-associated protein 1B): ISO from OMIM; ISO from ClinVar PMID:25741868; ISS from MouseDO
